# carbohydrate catabolic process

Organism: Aspergillus nidulans FGSC A4
Source: Gene Ontology annotations
Aspect: biological process
Evidence codes: IBA biological aspect of ancestor; IDA direct assay; IEA electronic annotation; IMP mutant phenotype

The chemical reactions and pathways resulting in the breakdown of carbohydrates, any of a group of organic compounds based of the general formula Cx(H2O)y.

Genes annotated directly (6):
- agdC (protein agdE): involved in, IDA PMID:16844780
- ANIA_06035 (mandelate racemase/muconate lactonizing enzyme family protein): involved in, IBA; IEA
- ANIA_06470 (lysozyme): involved in, IDA PMID:16844780; IBA | acts upstream of or within, IDA PMID:16844780
- ANIA_07349 (protein mutA): acts upstream of or within, IDA PMID:16844780; IMP PMID:11728159
- cut2: involved in, IDA PMID:16844780; IBA | acts upstream of or within, IDA PMID:16844780
- cut3: involved in, IDA PMID:16844780; IBA | acts upstream of or within, IDA PMID:16844780

Genes annotated directly: involved in, IEA (15):
- aglC
- aglG
- ANIA_00383 (putative mannan endo-1,6-alpha-mannosidase dfgE)
- ANIA_00393 (putative mannan endo-1,6-alpha-mannosidase dfgC)
- ANIA_02018 (protein amyA)
- ANIA_03049 (putative mannan endo-1,6-alpha-mannosidase dfgD)
- ANIA_03308 (protein amyD)
- ANIA_03402 (protein amyB)
- ANIA_04507 (protein amyC)
- ANIA_04843 (oligo-1,6-glucosidase agdG)
- ANIA_06324 (protein amyE)
- ANIA_08392 (protein aglE)
- ANIA_08421 (putative mannan endo-1,6-alpha-mannosidase dfgB)
- ANIA_10345 (glycoside hydrolase family 76 protein)
- ANIA_10420 (glycoside hydrolase family 13 protein)

Genes annotated directly: involved in, IBA (4):
ANIA_08969, cut1, ANIA_06405, ANIA_05672

Further genes annotated to more specific terms (167):
abfA, abfB, abfC, abnA, abnB, abnC, abnD, aglD, aguA, ams1, AN2528, AN8327, ANIA_00034, ANIA_00036, ANIA_00194, ANIA_00245, ANIA_00388, ANIA_00613, ANIA_00774, ANIA_00942, ANIA_01202, ANIA_01273, ANIA_01332, ANIA_01888, ANIA_02180,
ANIA_02217, ANIA_02334, ANIA_02356, ANIA_02463, ANIA_02583, ANIA_02599, ANIA_02638, ANIA_02666, ANIA_02709, ANIA_02875, ANIA_03013, ANIA_03059, ANIA_03184, ANIA_03201, ANIA_03223, ANIA_03369, ANIA_03432, ANIA_03700, ANIA_03774, ANIA_03883, ANIA_03916, ANIA_03950, ANIA_03991, ANIA_04255, ANIA_04336,
ANIA_04860, ANIA_04957, ANIA_05012, ANIA_05123, ANIA_05463, ANIA_05589, ANIA_05808, ANIA_05908, ANIA_06037, ANIA_06182, ANIA_07401, ANIA_07402, ANIA_07966, ANIA_07995, ANIA_08068, ANIA_08109, ANIA_08552, ANIA_08947, ANIA_09166, ANIA_10060, ANIA_10124, ANIA_10274, ANIA_10277, ANIA_10375, ANIA_10550,
ANIA_10599, ANIA_11078, ANIA_11143, ANIA_11626, atg12, atg18, atg2, atg3, axeA, axhA-2, bglA, bglB, bglC, bglD, bglE, bglF, bglG, bglH, bglI, bglJ, bglK, bglL, bglM, bglN, bglO,
btgC, btgE, bxlB, cbhA, cbhB, cbhC, celB, eglA, eglB, eglD, enoA, exg1, exgB, exgD, faeC, galA, ganB, gcy1, glpV, gpdA, hsv2, hxkA, lacA, lacB, manA,
manB, manC, manD, manF, mndB, mpdA, pelA, pelB, pelC, pelD, pelF, pgaB, pgaD, pgaX-1, pgaX-2, pgkA, pgxB, pkiA, plyA, plyB, plyD, plyE, plyF, plyG, plyH,
pmeA, rglA, rglB, rhgA, tpiA, treA, treB, xdhA, xgeA, xghA, xkiA, xlnA, xlnB, xlnC, xlnD, xlnR, xyrA

Identifier: GO:0016052
Synonyms: carbohydrate breakdown; carbohydrate catabolism; carbohydrate degradation; catabolic carbohydrate metabolic process; catabolic carbohydrate metabolism
Parent terms: is a carbohydrate metabolic process; is a catabolic process
Child terms with annotated genes: polysaccharide catabolic process (115); glycolytic process (18); oligosaccharide catabolic process (9); alditol catabolic process (12); D-galactonate catabolic process (1); D-glucarate catabolic process (1); monosaccharide catabolic process (23)
